Organism: Danio rerio
Source: ZFIN single-gene phenotypes, by affected structure or process
Aspect: biological process

Genes whose perturbation gives this phenotype (2):
- bcl2l16 (BCL2 like 16): (disrupted) WT + MO1-bcl2l16 + MO4-tp53 ZDB-PUB-130903-36
- mcu (mitochondrial calcium uniporter): (disrupted) WT + MO1-mcu ZDB-PUB-130903-36

Phenotype: regulation of cytosolic calcium ion concentration
Any process involved in the maintenance of an internal steady state of calcium ions within the cytosol of a cell or between the cytosol and its surroundings.
Identifier: GO:0051480
Synonyms: calcium ion homeostasis in cytosol; cytosolic calcium ion concentration regulation; regulation of calcium ion concentration in cytosol
Parent terms: is a intracellular calcium ion homeostasis
